# MYT1L (myelin transcription factor 1 like)

Organism: Homo sapiens
Source: ChEA3 tissue library, lung
Content: genes co-expressed with the factor in samples of this tissue

Co-expressed genes (300):
NIBAN3, MGAT4C, GYG2P1, RP5-1000K24.2, CA5A, RPS6KA5, MCF2L2, AC008072.1, RP11-307A17.2, C15orf40, SLC27A5, SLC9A4, GNRHR2, NANOG, KCNB1, MYO15A, XKR4, HERC2P5, EYS, HERC2P8, ZKSCAN3, RP11-455G16.1, FAM221A, ZNF519, RP11-10O17.1,
KLHL33, RP11-111M22.2, OR7E94P, LRRTM4, PDE6A, ZNF670-ZNF695, CRYBB2P1, CTC-281F24.3, ZNF788P, CCDC122, ABHD12B, XKR9, METTL21A, GSG1, GALR1, HTN3, C4orf36, LDHAL6CP, HTN1, RP11-169L17.3, PCDHA4, CYB5R5, ANKLE1, C2orf81, RP11-153M7.3,
MYLK3, GLIPR1L2, L2HGDH, OR4A14P, CCDC30, KIR3DX1, RDH16, INO80C, SLC22A20P, RP11-331G2.6, RP11-308D16.2, UNC80, KIAA2012, RP1-76C18.1, RP11-402K9.1, ZNF793, KIF6, RP1-274L7.4, GADL1, MROH7, CFAP92, KSR2, ZNF713, ADH4, CT476828.21,
CT476828.5, REXO1L1P, RP11-192H23.4, PPP5D1P, ZNF506, GABRG3, RP11-74M13.4, DPY19L2P2, ACOT11, SLCO1A2, HINFP, UTS2B, GTF2IP13, TCAF2, TSSC2, EPPIN, FAM153B, AL023806.1, RP11-526A4.1, CHRNA7, CDH8, ASB3, TMEM182, DUX4L19, SLC35E3,
PGM5P2, MED9, RGMA, SERPINA10, PACRGL, EFCAB3, SHC4, CYB5R4, DUX4L26, ZBTB8B, MTRFR, HYKK, CES3, HTRA4, TPH2, ALG11, C4BPB, FOXD4L5, SPP2, FAM135B, ZNF493, ACSM2A, HAMP, DELEC1, LINC02898,
POTEC, RAD51D, CYSLTR1, SFXN2, REDIC1, LRTM3, GOLGA8R, NXNL2, CCDC169, SLC22A25, ZC3H11D, TBC1D32, FRRS1L, ZDHHC15, RP11-536C10.3, TMEM212, AC073333.1, NOS1, TRIM73, IGFL4, STK33, LRRC57, FAM47E, RILPL2, CT476828.20,
UGT8, NOS2P3, GRIN2B, PLEKHD1, NEGR1, AP002962.1, CCDC125, RP1L1, WTIP, ACSM2B, ZSCAN30, SPINK9, CFAP69, TTC7B, FOXL2NB, DRAXIN, BBS5, CACNB4, ZNF471, ZNF705G, ATP10B, HHLA1, CYP27C1, CECR7, PARP15,
SLC7A14, CYP3A5, HELB, ORC4, AC004813.1, AC008565.1, CAPS2, ASPA, TOGARAM2, ZNF568, TECRL, FAM228B, SRD5A1, CHP2, ANKRD20A3P, SKINT1L, RIMS2, TCTN1, TEX9, SULT1B1, APOL4, ADAMTSL3, SLC38A9, ZNF445, CHST6,
MTO1, RP11-47I22.4, TSLIG3C, ZNF562, SLC37A2, COL28A1, HLA-L, NME7, RP5-1063M23.3, PCDHA9, RP11-432M8.5, C12orf60, OPHN1, ZNF665, OPRM1, KCNK6, ANKRD20A8P, CCDC90B, PATE4, TBC1D8B, MYORG, OPRD1, ACSL6, RASEF, FGF13,
DNM1P46, ZNF891, CDC27P1, SLC26A8, CSMD3, SLC14A2, SCD5, RPL3L, USP33, GOLGA8F, ZNF850, ROCK1P1, DYNAP, ABRAXAS1, RGSL1, GFOD2, MAB21L3, TMEM45A, IGHVII-30-43, ZNF429, AC009299.4, CEP43, KIAA1328, ZNF383, A1BG,
KPNA5, STRC, ABCA9, BLOC1S6, CYP46A1, ABCC9, PKD1L2, ZNF385C, RP11-203I2.2, TCF23, TBC1D29P, ZNF273, EIF4E, AC008132.13, TMEM192, ANKRD30BP2, ZNF667, GOLGA6A, USP17L11, ZNF527, DCDC1, ATP6V0A2, ERVW-1, MPPED2, RP11-646I6.3,
CTD-2554C21.2, SLC22A8, DISP2, FAM90A24, NRXN1, SCART1, SLC2A5, TPTE2P2, CHST12, RNFT2, PCSK5, SACK1F, CFAP54, SPC25, STARD8, MIPOL1, CDH7, ELOC, CLN5, CCDC148, RP11-586D19.1, BTBD19, NPFFR1, KCNJ6, RP11-226E21.4
